actin monomer binding
Homo sapiens, Harmonizome dataset GO Molecular Function Annotations 2023

Interacting selectively and non-covalently with monomeric actin, also known as G-actin. (Gene Ontology, GO_0003785)

Link: http://amigo.geneontology.org/amigo/term/GO:0003785
Set type: molecular function
Association: gene-molecular function associations from curated gene annotations
Measurement: association by literature curation

Genes (24):
- MYL4 (myosin light chain 4)
- MRTFA (myocardin related transcription factor A)
- LIMA1 (LIM domain and actin binding 1)
- MYL2 (myosin light chain 2)
- COBL (cordon-bleu WH2 repeat protein)
- TWF2 (twinfilin actin binding protein 2)
- PFN1 (profilin 1)
- TWF1 (twinfilin actin binding protein 1)
- TMSB4Y (thymosin beta 4 Y-linked)
- LMOD2 (leiomodin 2)
- PFN2 (profilin 2)
- MYL3 (myosin light chain 3)
- TMSB15A (thymosin beta 15A)
- MTSS1 (MTSS I-BAR domain containing 1)
- PFN4 (profilin family member 4)
- NOS3 (nitric oxide synthase 3)
- TMSB10 (thymosin beta 10)
- TMSB4X (thymosin beta 4 X-linked)
- ABL1 (ABL proto-oncogene 1, non-receptor tyrosine kinase)
- CORO1A (coronin 1A)
- ABL2 (ABL proto-oncogene 2, non-receptor tyrosine kinase)
- LMOD3 (leiomodin 3)
- PRKCE (protein kinase C epsilon)
- ABITRAM (actin binding transcription modulator)
